UTP:glucose-1-phosphate uridylyltransferase activity
Arabidopsis thaliana, Gene Ontology annotations

Catalysis of the reaction: alpha-D-glucose 1-phosphate + UTP = diphosphate + UDP-D-glucose.

Identifier: GO:0003983
Parent terms: is a UTP-monosaccharide-1-phosphate uridylyltransferase activity
Aspect: molecular function
Evidence codes: IBA biological aspect of ancestor; IDA direct assay; IEA electronic annotation

Genes annotated directly (5):
- GlcNAc1pUT2 (N-acetylglucosamine-1-phosphate uridylyltransferase 2): enables, IDA PMID:20557289; IEA
- UGP1 (UDP-GLUCOSE PYROPHOSPHORYLASE 1): enables, IEA; IBA
- UGP2 (UDP-glucose pyrophosphorylase 2): enables, IEA; IBA
- UGP3 (UDP-glucose pyrophosphorylase 3): enables, IDA PMID:19286968; IEA
- USP (UDP-sugar pyrophosphorylase): enables, IDA PMID:17341835
